# Glucocorticoid & Mineralcorticoid Metabolism(Homo sapiens)

Organism: Homo sapiens
Source: Harmonizome dataset WikiPathways Pathways
Set type: pathway

Genes (8):
- CYP17A1 (cytochrome P450 family 17 subfamily A member 1)
- HSD11B1 (hydroxysteroid 11-beta dehydrogenase 1)
- CYP11A1 (cytochrome P450 family 11 subfamily A member 1)
- CYP11B2 (cytochrome P450 family 11 subfamily B member 2)
- HSD3B2 (hydroxy-delta-5-steroid dehydrogenase, 3 beta- and steroid delta-isomerase 2)
- HSD11B2 (hydroxysteroid 11-beta dehydrogenase 2)
- HSD3B1 (hydroxy-delta-5-steroid dehydrogenase, 3 beta- and steroid delta-isomerase 1)
- CYP21A2 (cytochrome P450 family 21 subfamily A member 2)

Link: http://www.wikipathways.org/instance/WP237_r78497
